Organism: Homo sapiens
Source: Harmonizome dataset GO Biological Process Annotations 2015
Set type: biological process

Genes (758):
PFKFB1, PPARGC1A, CTBS, RPIA, DHDDS, POFUT2, MAN2B2, PRELP, ENO3, UGGT1, A4GNT, GALNTL5, ALG13, B3GAT2, ST8SIA3, CHST13, CHST15, CYB5A, CS, B3GNT5, CHID1, PMM1, GNPDA1, PDHA1, PMM2,
GOT1, GALNT16, GPC2, CHSY3, ARF4, RANBP2, COG2, DPAGT1, RPS27A, SLC17A5, GALNS, SEC24B, ST8SIA2, PDK4, SIRT5, OGT, MGAT3, MGAM, SLC2A4, COG7, SPAM1, KL, TREH, PRKACG, UGT2B10,
HEXD, B3GAT1, OMA1, SLC26A2, GNPTG, GALNT11, ADRB3, SLC25A1, UGT2B4, MANEA, CRY1, GBGT1, SIRT1, DOLPP1, GSTO2, THBS1, PPP1CC, AKT1, PFKFB4, MTMR2, PPP2R5D, DAD1, SLC3A1, BPGM, C1GALT1C1,
PPP1R3B, ADRB1, ALG12, PGM2, B3GNT8, PPIP5K1, GMPPA, SDS, NUP107, RPEL1, FUT7, PGAM2, MUC7, GPD2, NUP214, CD44, AKR1A1, GALNT7, GNE, ISYNA1, ST3GAL4, GMPPB, CHSY1, HPSE2, B4GALT5,
DDOST, UBE2J1, AKR7A2, AIMP1, YDJC, GPD1L, LEP, PRKACB, GXYLT2, POFUT3, SDC1, IDH1, SERP1, NAGK, FUT3, MAN1A2, FUOM, INSR, ALDH5A1, SIRT4, GALE, ADAMTS13, ENO2, RBKS, CLN5,
OGDHL, SIRT2, HPSE, PRKAG2, GAL3ST1, PAPSS2, NEU4, SIRT3, HSPG2, B4GALT4, ALG14, SEC23A, B3GALT5, SLC23A2, NDST2, CPT1A, PGK2, PDIA3, VCP, PREB, KLB, HAS3, UGT2B17, CFP, GPC4,
STT3B, IRS2, GCNT4, SLC37A4, NEU1, B3GNT7, MUC1, PIGM, MGAT4B, UBC, A4GALT, FUCA2, B3GALT2, GALNT1, IL6ST, MAN2A1, FKRP, PFKFB2, VEGFB, HK3, CRTC2, CHI3L2, PIK3CA, SHPK, GNS,
TNKS2, CHST7, PYGM, GBE1, PGD, ADPGK, SIRT6, GPC1, SLC35B2, HS3ST1, GAA, GM2A, ST6GAL1, NANS, CHST3, STK40, G6PC1, A3GALT2, UGT1A8, RXYLT1, ABO, SDC4, MECP2, ALG11, PIGQ,
LDHAL6A, ADAMTSL1, CALR, GALNT9, PARP16, NPY1R, GDPD3, GALK1, NUDT5, AKR1B1, MLEC, GLO1, ST8SIA1, DCN, TFF1, MUCL1, CANX, GCK, GBA3, CHST6, DOLK, ENTPD5, ARSB, COQ3, SLC35B3,
UGT1A4, GDPD1, PCDH12, PARP1, GALNT12, TFAP2B, GALNT18, GCKR, GDPD5, FUT8, GALNT6, HYAL3, B3GLCT, B4GALT2, GCNT1, CMAS, NUP153, GK, PGM2L1, B3GALT6, TALDO1, MDH1B, APOD, ST8SIA6, LDHAL6B,
SPON1, AMY2B, COG6, C1GALT1, CYB5R3, MAN1A1, SLC23A1, DPM1, PDX1, ALDH2, GAPDH, PHKB, SLC2A2, B3GALNT1, PCK1, LRP5, PTPMT1, NUP62, IPPK, CHI3L1, NCAN, ADAMTS7, GALC, NUP160, ATF4,
LMAN1, GPC5, PHKA1, OVGP1, PYGL, SRD5A3, MDH1, PARP3, IDH2, SLC2A3, ENOSF1, ST6GALNAC2, CHST2, B3GAT3, UBB, OGN, UBE2G2, MOGAT3, MGAT2, ST6GALNAC4, MUC5B, UGT1A9, GNPDA2, TMEM115, COG3,
HS6ST1, EXT2, B4GALT1, CSPG4, MUC15, POMGNT2, ME1, RPN1, NAGLU, CSPG5, MAN2B1, NDST1, SLC5A2, GYG2, B3GNT1, IMPA2, SLC26A1, ST3GAL6, TET1, IDH3G, STAB2, PHKG2, MGAT4A, MGAT5B, PGAM1,
SYVN1, POFUT1, TRAK1, PGP, NUS1, SEC31A, DPM3, KHK, SLC2A5, MGAT1, XYLB, SEC24D, MTMR7, SLC25A12, ST6GALNAC1, PFKP, EOGT, PYGB, EXTL1, SYNJ1, AAAS, INPP5K, CHST12, HK1, GPC3,
CSGALNACT1, ST6GAL2, UST, SEC13, PGK1, SLC35D2, HMMR, LYVE1, HK2, UGT1A10, NANP, NUP42, MUC21, IDS, PTEN, CNOT7, G6PD, MGAT5, ALG1, SEC24C, PHKG1, B3GNT6, PDK1, OAS2, ALG9,
B4GALNT2, EDEM3, USF1, GALK2, OAS1, GAL3ST4, HAS1, RPE, AGL, POMT1, HAS2, ST6GALNAC5, GALNT2, B3GNT2, ALG10B, EXT1, KCNJ11, TCF7L2, GALNT8, LDHC, ST3GAL2, MOGAT2, TUSC3, NAGPA, PIGB,
RGN, TKT, BAD, POC1B-GALNT4, ALG10, GNMT, GYS1, HHIPL2, UGT1A3, ST6GALNAC3, TIPARP, PPP1R3A, NUP35, AKT2, ALG5, NAGA, GPD1, NUP98, PPARD, GALNT10, TPI1, DERL3, ART5, MDH2, UGT1A6,
INS, BPNT2, MAN1C1, WDTC1, GLA, GCNT2, FUT9, GALM, CHPF, SLC35A2, CHIA, ST3GAL1, SLC5A1, CACNA1A, PGM1, B4GALT3, H6PD, MAN2A2, CCDC126, GSTO1, MUC13, EDEM2, PGM5, ABHD10, NUP155,
PDHA2, SEC24A, POMGNT1, ANGPTL3, PDK3, SLC25A13, GPC6, DPY19L3, GK5, PGLS, ST6GALNAC6, HHIP, HYAL2, FUT4, ITPKA, CHST8, LDHA, LARGE1, GNPNAT1, UAP1, PRPS1, UGT2A3, NUP93, ALG8, UBA52,
PRKAA1, GALT, NUP50, CHST4, GLT6D1, PHKA2, ADAMTSL4, ABCC8, POM121, CHPF2, FABP5, GCLC, SEH1L, GK2, PGGHG, NUP88, B3GALT1, UEVLD, OSTC, NUP133, PRKCSH, SLC35H1, IGF2, POGLUT1, POMT2,
DSE, GLB1L2, TNKS, TKFC, ART1, SDF2, SLC3A2, GOT2, B3GNT4, PPP1CA, B3GALT4, ST8SIA4, PKLR, HS6ST2, MVD, MAN1B1, ALG3, ST3GAL3, PFKFB3, PPP1CB, ONECUT1, MUC16, CHST5, DHDH, SLC2A1,
PPP1R2, PIGV, GDPD4, LALBA, AGRN, PFKL, FKTN, ST8SIA5, HYAL4, UGT1A7, ALDH1B1, POMK, ALG1L1P, CRPPA, PER2, FUT5, MGAT4C, TRAK2, COQ2, PDHB, MOGAT1, B4GALNT1, MAGT1, SLC25A10, GSK3A,
PDK2, SIAE, GANAB, HHIPL1, GAPDHS, UGT2B28, PCK2, GALNTL6, RAE1, UGP2, ATF3, CSGALNACT2, ALG6, MUC4, NUP54, HYAL1, FGGY, B3GALNT2, GCNT3, B3GNT9, GAL3ST3, UGT2B7, IGFBP5, CHST1, GLB1,
NUP188, NUP85, TMEM165, ALG2, GANC, AMY2A, CPS1, SAR1B, PC, GBA1, MANBA, GALNT13, MOGS, HS3ST3B1, G6PC2, MUC2, IMPA1, MYORG, GUSB, GALNT5, NEU3, ALDOB, PRKACA, PPP1R3E, PFKM,
SDC3, GYG1, LUM, PRKAG3, POFUT4, UGT1A1, TNF, NEU2, GLB1L, LCTL, DCXR, MUC17, GCNT7, NPL, SLC35C1, NUP58, STT3A, MGAT4D, FUT6, KERA, IDH3A, PARG, PARP10, NISCH, PPP1R3D,
IDUA, PAPSS1, GDPGP1, B3GNT3, ART4, TET2, OTOG, TKTL1, MPDU1, NUP37, GALNT15, LRP2, ADAMTS5, VCAN, CHST11, INPP5E, UGT2B15, GLCE, MUC20, FUT1, SLC9A1, GFPT2, UGT3A2, GXYLT1, GFPT1,
HS2ST1, PARP4, UGT2B11, LDHB, ABCC5, B4GALT6, IDNK, PARP2, GALNT14, DPY19L2, UGT1A5, RPN2, LARGE2, CHST14, NUP205, CHST9, DHTKD1, SLC35A1, MCFD2, FBP2, ALDOA, BCAN, MAPK14, GSK3B, FBP1,
GNPTAB, GPI, UGDH, ADIPOQ, UGGT2, DLAT, SI, G6PC3, UGT3A1, FUCA1, EDEM1, CTSA, LMF1, PKM, MUC6, ENO1, DPY19L4, NHLRC1, ALDOC, PGAM4, LCT, CHIT1, GALNT3, BGN, SDC2,
DPY19L1, MIOX, ART3, CHP1, SLC25A11, PPP1R3C, GALNT17, LOC100653061, HS3ST2, NPC1, OMD, BRS3, GLB1L3, DPM2, SORD, HKDC1, RBP4, SLC2A8, PPP1R1A, DGAT2, CLASP2, OGDH, FUT2, NUP210, KCNE1,
HS3ST5, HEXB, TET3, SGSH, GHRL, UGT8, NR1D1, PPIP5K2, ACLY, SLC35D1, PIGZ, HS3ST3A1, IL17A, FMOD, PSEN1, HEXA, MAN2C1, ST3GAL5, MPI, NUP43, FPGT, GDPD2, GDE1, INPPL1, HGSNAT,
B4GALT7, RFT1, PGM3, AMDHD2, TPR, CHST10, GYS2, DSEL

Set: carbohydrate metabolic process
The chemical reactions and pathways involving carbohydrates, any of a group of organic compounds based of the general formula Cx(H2O)y. Includes the formation of carbohydrate derivatives by the addition of a carbohydrate residue to another molecule. (Gene Ontology, GO_0005975)
Link: http://amigo.geneontology.org/amigo/term/GO:0005975
